Organism: Homo sapiens
Source: Harmonizome dataset HMDB Metabolites of Enzymes
Set type: metabolite
Association: protein-metabolite associations by manual literature curation
Measurement: association by literature curation

Genes (34):
APOA1, LIPG, MOGAT2, CPT1A, LIPF, DGAT1, APOC3, LIPE, APOB, LPL, PNPLA4, APOA5, MOGAT3, CPT1B, PNLIPRP2, LIPA, CPT2, APOA4, CES1, MTTP, P4HB, DGAT2, CEL, PLB1, PNPLA3,
PNLIPRP1, SLC27A1, MGLL, CD36, MOGAT1, APOE, PNLIP, LIPC, CETP

Gene set: TG(20:0/20:3n6/24:1(15Z))
Link: http://www.hmdb.ca/metabolites/HMDB45955
